# cocaine use

Organism: Homo sapiens
Source: Enrichr library DisGeNET
Set type: genes associated with a disease
Resource: https://www.disgenet.org

Genes (22):
- ADRA1A (adrenoceptor alpha 1A)
- CAMK2A (calcium/calmodulin dependent protein kinase II alpha)
- CHRNA6 (cholinergic receptor nicotinic alpha 6 subunit)
- CHRNB3 (cholinergic receptor nicotinic beta 3 subunit)
- CLOCK (clock circadian regulator)
- CREB1 (cAMP responsive element binding protein 1)
- CYP11A1 (cytochrome P450 family 11 subfamily A member 1)
- DBH (dopamine beta-hydroxylase)
- DDIAS (DNA damage induced apoptosis suppressor)
- DNMT3A (DNA methyltransferase 3 alpha)
- GRIK1 (glutamate ionotropic receptor kainate type subunit 1)
- HSPA4 (heat shock protein family A (Hsp70) member 4)
- MANEA (mannosidase endo-alpha)
- MAOA (monoamine oxidase A)
- PENK (proenkephalin)
- PRL (prolactin)
- SCN1A (sodium voltage-gated channel alpha subunit 1)
- SLC6A3 (solute carrier family 6 member 3)
- SLC6A4 (solute carrier family 6 member 4)
- STARD3 (StAR related lipid transfer domain containing 3)
- TFAP2C (transcription factor AP-2 gamma)
- TPH2 (tryptophan hydroxylase 2)
